Set: Abdominal Neoplasms
Species: Homo sapiens
Database: Harmonizome dataset HuGE Navigator Gene-Phenotype Associations
Set type: phenotype
Association: gene-phenotype associations by automated GWAS curation
Measurement: genetic association by text-mining

Genes (9):
BRCA1, BRCA2, NF1, RET, SDHB, SDHC, SDHD, TMEM127, VHL
